Acute heart failure
Homo sapiens, DisGeNET, all sources

UMLS: C0264714
Class: Disease or Syndrome

Score below 0.1, mostly text-mined (89):
F8, RLN2, ACE, LGALS3, NR3C2, AVP, LCN2, REN, TWIST1, ALB, ACE2, MUC16, CRP, NPPB, CST3, CCN1, GDF15, ADM, AGT, CD48, IL6, MPO, PENK, TTR, ADIPOQ,
BRD4, MIR21, MIR92B, ADRB1, AGTR1, AMBP, AMPD1, ANGPT2, AQP9, ARSL, BDNF, BTF3P11, VPS51, CALCA, CASP3, CASP8, CASP9, CAT, CPB1, CSF2, DBP, EPO, ERBB2, FABP1, FPR2,
GLA, GOT2, GSR, IFNG, IGFBP7, IL1B, IL18, LTBP2, LTBP3, MAS1, NOS3, OPA1, TNFRSF11B, SERPINA5, MED1, QSOX1, CCL5, SPP1, STAT3, TIMP1, UROD, XDH, LIPG, SEMA4D, PLA2G15,
HAVCR1, HDL3, IMPACT, ACSS2, JPH3, RXFP1, FSD1, MAP9, FSD1L, ACCS, MIR18A, MIR30D, MIR320A, MIR1306
